Organism: Homo sapiens
Source: Gene Ontology annotations
Aspect: molecular function
Evidence codes: IBA biological aspect of ancestor; IDA direct assay; IEA electronic annotation; ISS sequence or structural similarity; NAS non-traceable author statement

Genes annotated directly (18):
- ABL1 (ABL proto-oncogene 1, non-receptor tyrosine kinase): enables, IDA PMID:9558345
- BLM (BLM RecQ like helicase): enables, IDA (part of telomere maintenance) PMID:11735402; IDA PMID:20639533; IDA PMID:25901030
- FANCM (FA complementation group M): enables, IBA
- GEN1 (GEN1 structure-specific endonuclease): enables, IDA PMID:26578604; IDA PMID:26682650; IDA PMID:28049850; IBA; 1 more
- HMGB1 (high mobility group box 1): enables, ISS
- HMGB2 (high mobility group box 2): enables, ISS
- HMGB3 (high mobility group box 3): enables, ISS
- MEN1 (menin 1): enables, IDA PMID:15331604
- MSH2 (mutS homolog 2): contributes to, IDA PMID:12034830
- MSH6 (mutS homolog 6): contributes to, IDA PMID:12034830
- RAD51B (RAD51 paralog B): contributes to, IDA PMID:20207730; IBA
- RAD51C (RAD51 paralog C): contributes to, IDA PMID:20207730; IBA
- RAD51D (RAD51 paralog D): contributes to, IDA PMID:20207730; IBA
- REDIC1 (regulator of DNA class I crossover intermediates 1): enables, IEA
- WRN (WRN RecQ like helicase): enables, IDA (part of telomere maintenance) PMID:11735402
- XRCC2 (X-ray repair cross complementing 2): contributes to, IDA PMID:20207730; IBA
- XRCC3 (X-ray repair cross complementing 3): contributes to, IDA PMID:20207730; IBA
- YY1 (YY1 transcription factor): enables, IDA PMID:18026119

Complexes and other annotated entities (3):
- BCDX2 complex: enables, NAS PMID:32669601
- BTR double Holliday Junction dissolution complex: enables, IDA PMID:23543748
- NuA4 histone acetyltransferase complex: enables, NAS PMID:14966270

GO term: four-way junction DNA binding
Binding to a DNA segment containing four-way junctions, also known as Holliday junctions, a structure where two DNA double strands are held together by reciprocal exchange of two of the four strands, one strand each from the two original helices.
Identifier: GO:0000400
Synonyms: Holliday junction binding
Parent terms: is a DNA secondary structure binding
